Disease: Beukes hip dysplasia
Species: Rattus norvegicus
Database: Alliance of Genome Resources disease annotations
Description: An osteochondrodysplasia that is characterized by bilateral dysmorphism of the proximal femur resulting in severe progressive degenerative osteoarthritis of the hip joint in early adulthood that has material basis in heterozygous mutation in UFSP2 on chromosome 4q35.1.
Identifier: DOID:0111367
Synonyms: Beukes familial hip dysplasia; BFHD; BHD; Cilliers-Beighton syndrome; Hip Dysplasia, Beukes Type; premature degenerative osteoarthropathy of hip
Parent terms: is a autosomal dominant disease; is a osteochondrodysplasia; is a Congenital Hip Dislocation
Evidence codes: IEA electronic annotation

Associated genes (1):
- Ufsp2 (UFM1-specific peptidase 2): implicated via orthology, IEA based on UFSP2 (Hsa)
